Organism: Mus musculus
Source: Gene Ontology annotations
Aspect: molecular function
Evidence codes: IDA direct assay; IEA electronic annotation; ISO sequence orthology

Genes annotated directly (2):
- Aspscr1 (ASPSCR1 tether for SLC2A4, UBX domain containing): enables, IEA; ISO
- Prdm14 (PR domain containing 14): enables, IDA (has input Carm1) PMID:24183668

Further genes annotated to more specific terms (2):
Trmt112 Wdr4

GO term: methyltransferase regulator activity
Binds to and modulates the activity of a methyltransferase.
Identifier: GO:0141107
Parent terms: is a enzyme regulator activity
Child terms with annotated genes: tRNA methyltransferase activator activity (2)
